# cellular response to nutrient levels

Organism: Sus scrofa
Source: Gene Ontology annotations
Aspect: biological process
Evidence codes: IBA biological aspect of ancestor; IEA electronic annotation; ISS sequence or structural similarity

Any process that results in a change in state or activity of a cell (in terms of movement, secretion, enzyme production, gene expression, etc.) as a result of a stimulus reflecting the presence, absence, or concentration of nutrients.

Genes annotated directly (3):
- KCNB1 (potassium voltage-gated channel subfamily B member 1): involved in, ISS
- PRKAA1 (protein kinase AMP-activated catalytic subunit alpha 1): involved in, IEA; ISS
- UCN2 (urocortin 2): involved in, IBA

Genes annotated directly: involved in, IEA (19):
- RRAGA (Ras related GTP binding A)
- OTUD3 (OTU deubiquitinase 3)
- PRKAB2 (protein kinase AMP-activated non-catalytic subunit beta 2)
- LAMTOR5 (late endosomal/lysosomal adaptor, MAPK and MTOR activator 5)
- PRKAG1 (protein kinase AMP-activated non-catalytic subunit gamma 1)
- GAS6 (growth arrest specific 6)
- CEP192 (centrosomal protein 192)
- EP300 (E1A binding protein p300)
- RPTOR (regulatory associated protein of MTOR complex 1)
- RRAGC (Ras related GTP binding C)
- LAMTOR3 (late endosomal/lysosomal adaptor, MAPK and MTOR activator 3)
- CREBBP (CREB binding protein)
- MTOR (mechanistic target of rapamycin kinase)
- WDR24 (WD repeat domain 24)
- EIF4G1 (eukaryotic translation initiation factor 4 gamma 1)
- LAMTOR2 (late endosomal/lysosomal adaptor, MAPK and MTOR activator 2)
- PRKAA2 (protein kinase AMP-activated catalytic subunit alpha 2)
- PPARD (peroxisome proliferator activated receptor delta)
- WDR59 (WD repeat domain 59)

Further genes annotated to more specific terms (115):
- EIF2AK4 (eukaryotic translation initiation factor 2 alpha kinase 4)
- NFE2L2 (NFE2 like bZIP transcription factor 2)
- DEPDC5 (DEP domain containing 5, GATOR1 subcomplex subunit)
- TSC1 (TSC complex subunit 1)
- VDR (vitamin D receptor)
- SMDT1 (single-pass membrane protein with aspartate rich tail 1)
- JMY (junction mediating and regulatory protein, p53 cofactor)
- MLXIPL (MLX interacting protein like)
- RIPOR1 (RHO family interacting cell polarization regulator 1)
- WIPI2 (WD repeat domain, phosphoinositide interacting 2)
- EIF2S1 (eukaryotic translation initiation factor 2 subunit alpha)
- ATG7 (autophagy related 7)
- BECN2 (beclin 2)
- STK24 (serine/threonine kinase 24)
- HNRNPA1 (heterogeneous nuclear ribonucleoprotein A1)
- GBA1 (glucosylceramidase beta 1)
- CDON (cell adhesion associated, oncogene regulated)
- NCOA3 (nuclear receptor coactivator 3)
- RRAGD (Ras related GTP binding D)
- PPARA (peroxisome proliferator activated receptor alpha)
- IMPACT (impact RWD domain protein)
- KRT20 (keratin 20)
- ATF3 (activating transcription factor 3)
- WDR45 (WD repeat domain 45)
- HSPA5 (heat shock protein family A (Hsp70) member 5)
- PDK4 (pyruvate dehydrogenase kinase 4)
- SREBF2 (sterol regulatory element binding transcription factor 2)
- SESN1 (sestrin 1)
- PLIN2 (perilipin 2)
- LAMP2 (lysosomal associated membrane protein 2)
- PLD1 (phospholipase D1)
- NUPR2 (nuclear protein 2, transcriptional regulator)
- RPS6KB1 (ribosomal protein S6 kinase B1)
- MAP3K5 (mitogen-activated protein kinase kinase kinase 5)
- TSC2 (TSC complex subunit 2)
- EIF2AK3 (eukaryotic translation initiation factor 2 alpha kinase 3)
- TULP3 (TUB like protein 3)
- GABARAPL2 (GABA type A receptor associated protein like 2)
- TTC5 (tetratricopeptide repeat domain 5)
- MAPK3 (mitogen-activated protein kinase 3)
- PLIN3 (perilipin 3)
- MAT2A (methionine adenosyltransferase 2A)
- CASTOR1 (cytosolic arginine sensor for mTORC1 subunit 1)
- CLEC16A (C-type lectin domain containing 16A)
- KICS2 (KICSTOR subunit 2)
- ELAPOR1 (endosome-lysosome associated apoptosis and autophagy regulator 1)
- RNF167 (ring finger protein 167)
- ATF4 (activating transcription factor 4)
- SZT2 (SZT2 subunit of KICSTOR complex)
- LARS1 (leucyl-tRNA synthetase 1)
- PIM1 (Pim-1 proto-oncogene, serine/threonine kinase)
- SESN3 (sestrin 3)
- INHBB (inhibin subunit beta B)
- GAS2L1 (growth arrest specific 2 like 1)
- STK11 (serine/threonine kinase 11)
- WIPI1 (WD repeat domain, phosphoinositide interacting 1)
- AXIN1 (axin 1)
- TBC1D7 (TBC1 domain family member 7)
- SESN2 (sestrin 2)
- RRP8 (ribosomal RNA processing 8)
- RRAGB (Ras related GTP binding B)
- STK26 (serine/threonine kinase 26)
- METTL1 (methyltransferase 1, tRNA methylguanosine)
- ATG14 (autophagy related 14)
- TFEB (transcription factor EB)
- PSENEN (presenilin enhancer, gamma-secretase subunit)
- FLCN (folliculin)
- LRRK2 (leucine rich repeat kinase 2)
- FOXO1 (forkhead box O1)
- PRKAG3 (protein kinase AMP-activated non-catalytic subunit gamma 3)
- KPTN (kaptin, actin binding protein)
- NPRL3 (NPR3 like, GATOR1 complex subunit)
- MYBBP1A (MYB binding protein 1a)
- ATF2 (activating transcription factor 2)
- ALB (albumin)
- PIK3C3 (phosphatidylinositol 3-kinase catalytic subunit type 3)
- FOXO3 (forkhead box O3)
- NUAK2 (NUAK family kinase 2)
- PAK2 (p21 (RAC1) activated kinase 2)
- CDKN1A (cyclin dependent kinase inhibitor 1A)
- NCOA1 (nuclear receptor coactivator 1)
- MTMR3 (myotubularin related protein 3)
- PCSK9 (proprotein convertase subtilisin/kexin type 9)
- TRIM32 (tripartite motif containing 32)
- RNF152 (ring finger protein 152)
- SH3GLB1 (SH3 domain containing GRB2 like, endophilin B1)
- PDK2 (pyruvate dehydrogenase kinase 2)
- FES (FES proto-oncogene, tyrosine kinase)
- FAS (Fas cell surface death receptor)
- A0A4X1VC33
- ATXN3 (ataxin 3)
- OGT (O-linked N-acetylglucosamine (GlcNAc) transferase)
- KAT2B (lysine acetyltransferase 2B)
- PIK3R4 (phosphoinositide-3-kinase regulatory subunit 4)
- SFRP1 (secreted frizzled related protein 1)
- CLNS1A (chloride nucleotide-sensitive channel 1A)
- GPR155 (G protein-coupled receptor 155)
- ITFG2 (integrin alpha FG-GAP repeat containing 2)
- ATG5 (autophagy related 5)
- BECN1 (beclin 1)
- BHLHA15 (basic helix-loop-helix family member a15)
- NPRL2 (NPR2 like, GATOR1 complex subunit)
- PAK6 (p21 (RAC1) activated kinase 6)
- KAT5 (lysine acetyltransferase 5)
- SAR1A (secretion associated Ras related GTPase 1A)
- ASNS (asparagine synthetase (glutamine-hydrolyzing))
- SREBF1 (sterol regulatory element binding transcription factor 1)
- SAR1B (secretion associated Ras related GTPase 1B)
- YWHAZ (tyrosine 3-monooxygenase/tryptophan 5-monooxygenase activation protein zeta)
- POSTN (periostin)
- GCN1 (GCN1 activator of EIF2AK4)
- MCU (mitochondrial calcium uniporter)
- SAMTOR (S-adenosylmethionine sensor upstream of mTORC1)
- CARTPT (CART prepropeptide)
- MAP1LC3C (microtubule associated protein 1 light chain 3 gamma)

Identifier: GO:0031669
Parent terms: is a response to nutrient levels; is a cellular response to stimulus
Child terms with annotated genes: cellular response to starvation (110); cellular response to nutrient (19); cellular response to nitrogen levels (7)
